PPP3CB
Homo sapiens, Enrichr library BioPlex 2017

Set type: proteins that physically interact with the named protein or belong to its complex
Resource: http://bioplex.hms.harvard.edu/

Genes (10):
- CDR2 (cerebellar degeneration related protein 2)
- CRTC2 (CREB regulated transcription coactivator 2)
- DEFA1 (defensin alpha 1)
- KLRG2 (killer cell lectin like receptor G2)
- PDHB (pyruvate dehydrogenase E1 subunit beta)
- PPP3CC (protein phosphatase 3 catalytic subunit gamma)
- RCAN1 (regulator of calcineurin 1)
- RCAN2 (regulator of calcineurin 2)
- RCAN3 (regulator of calcineurin 3)
- TMEM200A (transmembrane protein 200A)
